GMP metabolic process
Pseudomonas aeruginosa PAO1, Gene Ontology annotations

The chemical reactions and pathways involving GMP, guanosine monophosphate.

Identifier: GO:0046037
Synonyms: GMP metabolism
Parent terms: is a purine ribonucleotide metabolic process; is a purine ribonucleoside monophosphate metabolic process
Child terms with annotated genes: GMP biosynthetic process (3)
Aspect: biological process
Evidence codes: IEA electronic annotation

Genes annotated directly (2):
- gmk (guanylate kinase): involved in, IEA
- guaA (GMP synthase): involved in, IEA

Further genes annotated to more specific terms (2):
guaB PA4645
